Organism: Homo sapiens
Source: TransmiR v3, ChIP-seq

Level 1: binding at a predicted promoter (58):
- hsa-mir-6880
- hsa-mir-5696
- hsa-mir-212
- hsa-mir-3613
- hsa-mir-16-1
- hsa-mir-6790
- hsa-mir-8085
- hsa-mir-1302-10
- hsa-mir-4726
- hsa-mir-129-2
- hsa-mir-938
- hsa-mir-4734
- hsa-mir-1914
- hsa-mir-3132
- hsa-mir-6833
- hsa-mir-6892
- hsa-mir-15a
- hsa-mir-6885
- hsa-mir-6832
- hsa-mir-1237
- hsa-mir-8075
- hsa-mir-4263
- hsa-mir-4640
- hsa-mir-26b
- hsa-mir-8089
- hsa-mir-596
- hsa-mir-612
- hsa-mir-1244-1
- hsa-mir-153-1
- hsa-mir-885
- hsa-mir-4793
- hsa-mir-1181
- hsa-mir-5188
- hsa-mir-339
- hsa-mir-6835
- hsa-mir-6753
- hsa-mir-661
- hsa-mir-486-1
- hsa-mir-132
- hsa-mir-4781
- hsa-mir-616
- hsa-mir-5004
- hsa-mir-4522
- hsa-mir-604
- hsa-mir-3191
- hsa-mir-92b
- hsa-mir-4258
- hsa-mir-670
- hsa-mir-4999
- hsa-mir-12136
- hsa-mir-7-3
- hsa-mir-10522
- hsa-mir-647
- hsa-mir-5192
- hsa-mir-4503
- hsa-mir-4530
- hsa-mir-4750
- hsa-mir-4309

Level 2: binding at a promoter supported by high-throughput data (38):
hsa-let-7i, hsa-mir-1180, hsa-mir-1253, hsa-mir-1273d, hsa-mir-182, hsa-mir-183, hsa-mir-30c-1, hsa-mir-30e, hsa-mir-3165, hsa-mir-3677, hsa-mir-3680-1, hsa-mir-3917, hsa-mir-4485, hsa-mir-4506, hsa-mir-4512, hsa-mir-4747, hsa-mir-4749, hsa-mir-4784, hsa-mir-548al, hsa-mir-548aw, hsa-mir-548bb, hsa-mir-593, hsa-mir-598, hsa-mir-614, hsa-mir-636,
hsa-mir-6721, hsa-mir-6726, hsa-mir-6728, hsa-mir-6751, hsa-mir-6784, hsa-mir-6791, hsa-mir-6797, hsa-mir-6857, hsa-mir-6859-3, hsa-mir-6866, hsa-mir-6875, hsa-mir-940, hsa-mir-96

Transcription factor: ZBTB10 (zinc finger and BTB domain containing 10)
